establishment of Sertoli cell barrier
Mus musculus, Gene Ontology annotations

Establishment of a structure near the basement membrane in adjacent Sertoli cells of the seminiferous epithelium for maintaining spermatogenesis. The structure consists of tight junctions, basal ectoplasmic specializations, and desmosome-like junctions.

Identifier: GO:0097368
Synonyms: establishment of blood-testis barrier; establishment of BTB; establishment of SCB
Parent terms: is a Sertoli cell development
Aspect: biological process
Evidence codes: IEA electronic annotation; IGI genetic interaction; IMP mutant phenotype; ISO sequence orthology; ISS sequence or structural similarity

Genes annotated directly (7):
- Arid4a (AT-rich interaction domain 4A): acts upstream of or within, IGI with Arid4b PMID:23487765 | involved in, IEA
- Arid4b (AT-rich interaction domain 4B): acts upstream of or within, IGI with Arid4a PMID:23487765 | involved in, IEA
- Axdnd1 (axonemal dynein light chain domain containing 1): acts upstream of or within, IMP PMID:38997255
- Flna (filamin, alpha): involved in, ISO
- Icam1 (intercellular adhesion molecule 1): involved in, ISO
- Rab13 (RAB13, member RAS oncogene family): involved in, ISS; ISO
- Sgms1 (sphingomyelin synthase 1): acts upstream of or within, IMP PMID:27788151
